TG(20:2n6/24:0/20:4(5Z,8Z,11Z,14Z))
Homo sapiens, Harmonizome dataset HMDB Metabolites of Enzymes

Link: http://www.hmdb.ca/metabolites/HMDB53344
Set type: metabolite
Association: protein-metabolite associations by manual literature curation
Measurement: association by literature curation

Genes (34):
APOA1 APOA4 APOA5 APOB APOC3 APOE CD36 CEL CES1 CETP CPT1A CPT1B CPT2 DGAT1 DGAT2 LIPA LIPC LIPE LIPF LIPG LPL MGLL MOGAT1 MOGAT2 MOGAT3
MTTP P4HB PLB1 PNLIP PNLIPRP1 PNLIPRP2 PNPLA3 PNPLA4 SLC27A1
